# nicotine resistant WBPhenotype:0001203

Organism: Caenorhabditis elegans
Source: WormEnrichr library Phenotypes WormBase 2018
Set type: genes associated with a phenotype

Genes (13):
- acr-8 (AcetylCholine Receptor)
- eat-6 (Sodium/potassium-transporting ATPase subunit alpha)
- lev-1 (Acetylcholine receptor subunit beta-type lev-1)
- lev-8 (AcetylCholine Receptor)
- nra-1 (Nicotinic receptor-associated protein 1)
- nra-2 (Nicalin)
- nra-3 (AT rich interactive domain 1A (SWI-like);PHD-type domain-containing protein)
- nra-4 (Nicotinic receptor-associated protein 4)
- rps-19 (Small ribosomal subunit protein eS19)
- soc-1 (Multisubstrate adapter protein soc-1)
- unc-29 (Acetylcholine receptor subunit beta-type unc-29)
- unc-38 (Acetylcholine receptor subunit alpha-type unc-38)
- unc-63 (Acetylcholine receptor subunit alpha-type unc-63)
